Compounds and their targets, DrugCentral
Organism: Acinetobacter baumannii

aztreonam: Beta-lactamase (B2ZTR6; pKi 8.15; enzyme)
aztreonam: Beta-lactamase (ampC; pKi 5.52; enzyme)
cefiderocol: Penicillin-binding protein 1A (ponA; inhibitor; mechanism of action; pIC50 5.98; enzyme)
cefotaxime: Beta-lactamase (B2ZTR6; pKi 6.3; enzyme)
cefotaxime: Beta-lactamase (ampC; pKi 5.6; enzyme)
cefoxitin: Beta-lactamase (B2ZTR6; pKi 7; enzyme)
cefoxitin: Beta-lactamase (ampC; pKi 6.3; enzyme)
